# establishment of protein localization to organelle (GO:0072594)

Organism: Caenorhabditis elegans
Source: WormEnrichr library GO Biological Process AutoRIF Predicted zscore
Set type: genes predicted for the term from their co-expression with genes already linked to it

Genes (200):
ubxn-6, aka-1, hmg-12, T07C4.3, mei-2, puf-8, rskn-1, T24D1.3, pold-1, pup-2, pgap-1, cyb-2.1, exo-3, cye-1, F07H5.10, W05F2.6, npp-14, egg-5, crml-1, era-1, oops-1, mip-1, marc-3, gldi-5, tbc-2,
zyg-11, K11H3.4, gln-5, hpo-40, F55H2.7, F45F2.10, wago-1, R119.1, puf-11, usp28, ima-2, npp-9, cpn-1, perm-1, klc-1, egg-1, haps-1, puf-6, ptc-1, ufd-3, nemp-1, tbcd-1, daf-18, nefr-1, mut-7,
D1044.6, cgh-1, mip-2, H04D03.2, B0261.7, rga-3, T22D1.5, glp-1, atx-3, cyp-31A2, acs-13, mex-1, F56C9.6, maco-1, gla-3, apx-1, chs-1, ztf-20, trcs-1, usip-1, har-2, F55A12.5, spn-4, T24D1.2, gfat-2,
C27C12.3, xnd-1, zipt-7.1, trcs-2, R07B7.2, R04D3.3, T12G3.6, C16C10.1, K12D12.5, rad-54.L, wee-1.3, gyg-2, mrp-4, ogr-2, C16C8.12, rnp-8, tcab-1, F41G3.6, nasp-2, swah-1, puf-5, K09E3.7, tim-1, R05H10.3, meg-1,
icp-1, cpg-1, gras-1, dhs-1, srdf-3, wago-4, orc-1, T21B10.3, chl-1, ZK616.5, rme-2, Y110A7A.15, F33E11.3, egg-6, inx-22, lotr-1, gld-3, cbd-1, F26G1.1, cpb-3, egg-4, mex-5, cdc-25.1, cey-2, gld-1,
C50B6.3, wdr-5.3, pos-1, ifet-1, memi-2, cyb-2.2, hop-1, cey-3, sqv-5, elli-1, C16A3.2, C27D9.1, skr-17, abi-1, sup-17, ced-3, F23D12.2, kin-4, kca-1, meg-4, memi-3, dgtr-1, ZK809.5, chin-1, let-99,
F54E12.2, msh-6, mre-11, egg-3, unc-71, C08F8.3, syp-5, cpna-3, memi-1, sumv-1, him-3, zif-1, zwl-1, mex-6, rmh-1, cpg-2, F31F6.1, T01C3.3, dna-2, asps-1, fem-3, gpd-1, Y65A5A.2, hrde-1, rde-3,
nos-1, sun-1, ima-1, ent-5, T19B4.5, sep-1, rict-1, rcor-1, samp-1, tdc-1, Y43E12A.3, W06B4.1, puf-3, Y56A3A.16, plk-3, deps-1, snpc-1.2, C50E3.5, cpar-1, egg-2, oma-2, cdc-48.1, F52B5.2, mina-1, hat-1
